Organism: Drosophila melanogaster
Source: FlyBase gene groups

Members (5):
- CG34194 (uncharacterized protein)
- CG34293 (uncharacterized protein)
- lace (lace)
- ORMDL (Orosomucoid 1-like)
- Spt-I (Serine palmitoyltransferase subunit I)

Gene group: Serine c-palmitoyltransferase complex (SPTC)
Identifier: FBgg0002007
